# ISX (intestine specific homeobox)

Organism: Homo sapiens
Source: ChEA3 tissue library, hematopoietic
Content: genes co-expressed with the factor in samples of this tissue

Co-expressed genes (300):
OR7M1P KB-1073A2.1 U51561.1 AL589743.1 RP11-17E4.1 RP11-927P21.6 CICP16 HOXD1 AC108059.4 PTX4 RBM43P1 AC114812.5 RP11-719K4.7 RP11-218C23.1 KB-1410C5.1 BOD1P2 USP17L12 RP11-378I6.2 USP17L19 OR2T7 RP11-776A13.2 ELL2P4 AE000660.21 RP1-43O17.1 RP11-146D12.6
RP11-327I22.3 RP11-47A17.2 POM121L8P TSPY15P NTF6G OR5H2 CDY3P OR5BQ1P PDGFRL OR4C48P RP11-402P6.2 RP11-286B5.1 RP11-583F24.3 E2F4P1 GSTA11P CTD-2533K21.3 RNF152P1 RP11-459O16.7 AC013467.1 RTL1 OR2AI1P CTB-161M19.2 CLDN24 CUX2P1 RP1-203C2.4
RP11-89B16.2 AC255093.1 TYRO3P OR7E161P APLN RP11-601H16.1 RP11-342A23.1 SLC25A20P1 SLC9A3P2 INS-IGF2 RP11-445J14.1 RP11-314N2.2 OR6L2P OR56A4 MRPL35P4 CAD RCC2P5 H2AC12 CTD-2105E13.6 RPTN CNTNAP3P2 METTL21AP1 TRBV5-3 RP11-248B24.5 NAT2
FATE1 GRXCR2 SALL1P1 OR5BA1P AC004159.1 RP11-392A14.9 BLTP2 HOXD13 RETNLB SPATA31D5P REXO1L2P TPST2P1 RP11-823P9.3 PDCD5P1 CTBP2P3 RP11-568G11.5 MDN1 CCR8 H2AC19 AC090945.1 USP9YP11 HMGB4 TMC5 MOGAT2 KRT8P35
AC092638.2 ZNF70P1 ARMS2 KLF17P1 AC004066.2 CHCHD3P1 FGFR3P1 PRAC2 ATP4B OR5H15 RP11-451F20.1 CTD-3222D19.2 OR8A2P CHRNG TCP10L CYP2C60P MTATP6P23 LL22NC03-123E1.5 SCAND3 C19orf48P RP11-440D17.6 RP11-747H12.4 OR10T1P RP11-107P7.6 RP11-864G5.8
DKKL1P1 SOD1P2 RP11-1H8.1 PODXL2 RIOK3P1 RESP18 RPTOR HSFX1 CDCA4P4 HMGB3P13 OR4A48P RP11-515C16.1 UBE2V2P4 RP11-423F24.3 AC003005.4 PCDHGA11 OR2T11 RP11-40B20.1 MYADML2 RBM15 FOXN4 AMER1 CALB1 RP11-1137G4.5 SSR1P2
URB1 RP11-598P20.5 RP5-1059H15.1 RP11-767L7.2 FASN RP11-428P16.2 CTDP1 LRP5 FOLR1 CTBP2P2 HIGD1C CSKMT RP11-375D13.1 CCNQP2 OR55B1P DNM1P38 U82671.8 RP11-701H24.9 AC112198.1 ATAD3A OR9I1 EIF3CL ASB10 AF121897.4 CDC42EP3P1
FETUB AC003989.4 CHST1 OR5D3 POLR1A OR5AC4P SPRR3 PRAMEF12 DYNC1H1 RPL27P12 NUTM2G ZNF285BP CH17-164J11.1 VENTXP6 RP4-714D9.4 H3C2 RP11-1023L17.2 CEND1 SLC7A1 SLC43A3 H3C15 H3C14 AKR7A2P1 EDN1 CYP4F24P
RTEL1 REG1CP USP17L21 AC138649.1 LRP1B RABGGTB AC093724.2 UBR4 RREB1 MTOR IPO4 GDF2 PRKDC GS1-259H13.7 OR52B4 RP11-139E19.2 NPHP4 RP11-43P8.2 NDUFS7 TEX19 RP11-313I2.5 VN1R79P TBX18 H4C8 GBP1P1
VARS1 SPATA31F3 LLNLR-304A6.2 LRIG3 CMYA5 KIF2C RSL24D1P1 DOCK9 OR6Y1 RP11-174F8.1 MCCD1P2 RP11-583F24.4 GCN1 H2AC17 AC018442.1 DDX3P3 OR5BT1P RHOXF2 NCR3LG1 TUBB8P3 PRSS50 ZNF646 RPS29P22 RP13-977J11.5 SORCS2
CDC42EP5 ZBED1P1 SOX18 GAGE12E SLC25A39P2 OR11M1P FLRT1 OR51T1 PPP1R2P2 FREM3 GGN CTD-2547E10.5 GTF3C1 CDHR5 H4C2 TM4SF18 AC000078.5 ESM1 SSU72P6 KRTAP10-4 RASSF10 HIRA CDH5 TRIM60P13 CTC-490E21.13
GSTP1P1 OTOL1 FBP2 MEGF10 KRT18P23 VN1R3 USP17L13 DZIP1L H2AC21 SEBOX HJV MTND1P28 SLC5A9 RP11-97C18.1 ART5 NUTM2E C20orf204 RP4-800G7.3 RP13-672B3.5 TMEM235 LHB OR6A2 PCDHA6 RP11-541E12.1 EIF4G1
